Transcription factor: DOF6 (AT3G45610) (part 2 of 5)
Species: Arabidopsis thaliana
Database: AGRIS AtRegNet

DAP-seq targets, PMID 27203113, continued:
PS2, RGF5, AT3G28923, GATA27, IPK1, UCN, AT4G18570, AT1G26990, AT5G01260, MYB40, AT5G05230, AT3G51130, AT3G55070, AT3G61670, AT3G06665, PDLP3, AT4G14622, AT5G61140, GLR2.5, MIR156c, AT3G30640, AT5G41470, AT5G66600, OXS2, AT1G06137,
AT1G17820, AT1G51980, AT5G11130, AT3G50380, AT5G37930, AT2G16405, AT5G24970, AT4G07339, AT3G02750, AT2G18890, AT3G51090, BKI1, AT3G05620, AT1G15090, DRIP1, AT4G33550, AT4G36230, AT1G08340, WOX1, AT2G13665, AT5G47940, AHP3, AT3G27470, AT5G50150, AT1G59790,
PAP25, SUA, AT3G58690, AT2G02870, AT4G29360, AT1G67800, AT3G02555, AT5G28053, AT2G34150, AT2G26450, AGC2-1, AT4G35820, AT3G48235, AT2G39805, PI, AT1G33440, AT1G58050, AT5G20030, AT1G63300, AT3G48230, MES14, RAD4, AT2G37220, AT1G09640, LOX4,
NAC047, AT5G65130, AT3G29620, AT3G21100, AT4G03120, FOA1, AT2G39560, AT5G42370, AT5G11360, ASHH1, EDA24, AT4G15730, AT5G27220, AT2G41835, AT5G51740, AT1G78480, AT5G13225, AT5G54410, AT1G01830, SWEET11, CLP2, 3BETAHSD/D2, AT4G16745, AT1G20690, AT1G61095,
SBT4.12, AT2G36724, PKDM7D, emb2734, HSP18.2, AT3G10260, AT1G62520, AT1G77682, AT2G12330, APY2, NLM1, MYB112, PETE1, AT5G07490, IDN2, HDG4, SVB, AT3G07120, AT5G15070, CPK25, ALMT1, AT3G29105, AHP4, PAP18, NAC094,
AT5G47170, AT1G57550, AT1G69350, AT1G20820, ARI12, AT1G69818, AT2G14790, CAM5, AT2G13990, AT3G17845, APO1, AT2G01818, AT1G79720, AT2G46550, AT1G31875, AT3G29739, AT5G05830, ELF6, AT2G36916, AT5G45000, AT4G26385, emb2726, AT2G39870, AT2G43250, PAB5,
AT5G41180, CDKD1;1, GHS1, RAD54, AT4G32700, AT3G63070, AT5G34864, RTL3, scpl18, AT2G32487, UGP1, AT1G69060, AT1G38140, NAC073, EXL2, AT1G48840, AT5G37530, AT4G04730, ACO2, HAB1, AT3G02242, RAC6, JMJ14, AT3G50540, ACA8,
RPS18C, AT4G24780, SMC2, AT3G29110, HO2, LigB, TEL1, AT2G47020, ANNAT1, FLA13, AT5G60760, DFD, FIB2, AT3G46482, AT4G05170, UGE3, AT1G72540, AT3G54290, AT4G08640, MIR393b, AT1G75550, LCR57, AT2G14843, TBL9, AT1G17230,
AT1G17640, AT5G38460, AT5G24740, LCB1, PIN3, ARPC4, SUC5, AT5G57010, AT1G26590, AT1G06930, AT3G19740, DMT2, AT4G17960, AT5G18065, AT3G21610, AT1G66510, ATVPS33, AT5G14480, AT1G05310, EXO70H4, SWEET9, AT2G13115, PLIM2b, AT5G09300, NAC048,
MYBL2, AT1G17340, RIP1, TPS8, AT2G16900, AT4G39860, AT2G31215, AT4G08691, AT1G32172, PIRL4, AT3G23170, SWEET7, bZIP19, AT3G25870, AT2G47960, AT1G79150, CHR42, PER4, AT1G44040, VSR5, AT5G03640, AT4G15620, LFY, AT1G30757, AT5G07710,
AT5G18400, AT1G74680, AT5G18840, AT4G38780, AT5G45060, PEPC1, BG3, AT3G59800, AT3G28611, AT5G22340, AT2G28310, AT3G02250, AT3G49350, PP2-B6, AT5G10130, UGE2, AT1G64620, AUF1, AT2G25320, WOX12, AT2G36355, AT2G30942, TSA1, EDA2, CSLD2,
AT2G47880, OFP6, SUVH4, AT1G69572, UMAMIT30, AT5G28190, SYP131, AT2G29320, AT5G56865, STZ, AT3G19790, RXF26, AT1G67720, UVH6, AT5G49840, ERO2, AT5G28497, AFB3, AT1G12190, AT1G20640, HCF106, AT3G58800, AT5G25770, AT4G07967, AT4G39880,
GTE8, CLE7, AT4G09150, AT2G05812, AT3G13594, AT4G02425, AT4G02310, ATL4H, scpl46, AT5G53135, MEF29, OST1, TES, IPT5, ACL, BOR4, AT4G09660, AT1G62030, AT5G63020, AT1G25570, AT3G23690, ATG8E, AT3G46585, NYC1, MIR160b,
AT1G07747, AT2G44220, AT5G37840, AT5G65575, AT4G03823, SDE3, AT4G33740, AT2G21195, AT4G34760, AT2G24110, AT5G33421, AT5G36960, AT4G22740, AT2G07270, AT1G29520, AT5G63960, AT4G07666, CIPK20, AT3G51400, AT1G36010, AT3G14920, AT3G44705, AT2G05390, AT4G33160, NCED9,
AGD9, AT1G36910, AT5G66455, AT2G18770, CYP86A7, AT3G24180, AT1G75295, AT5G03460, AT3G28695, AT3G08820, AT1G74390, SDG37, AT1G79480, AT3G24110, AT2G11345, AT5G53144, AT3G01750, AT5G05657, AT4G33140, AT1G67325, AT5G08340, MYB119, RALFL3, AT3G24480, AT3G56730,
AT5G26280, IRX9-L, AT5G51250, AT5G09780, AT1G78250, AT4G36550, AT2G02900, AT3G30712, Kin3, AT1G27220, PPCK1, AT2G46930, AT3G21140, SRS3, bZIP5, AT3G55960, MC6, AT3G04920, CRK, AT2G22750, GGP1, CHX3, AT2G09795, MPC, WHY3,
SCP2, AT5G40960, AT4G34450, SULTR4;2, SCO2, AT1G77610, AT1G04210, AGL41, AT3G09160, AT1G06060, AT2G20170, XTH8, ATR2, AT4G17990, AT5G55893, AT2G16630, AT2G10608, AT3G24535, NPY3, AT2G13118, AT4G36790, AT4G39985, AT1G63830, AT3G11760, AT4G35725,
AT5G65180, AT4G29103, AT2G16860, FKD1, AT1G70130, AT3G05640, DEK1, AT4G01000, AT4G02450, GT2, AT2G44360, AT4G14746, AT4G33440, GASA1, IRX14-L, AT4G10690, AAE13, OEP37, CAT4, AT2G44120, AT5G47020, AT4G34400, AT1G11930, AT2G01820, AT5G49950,
AT4G19750, WRNEXO, AT1G77480, AT4G37080, AT5G51680, RPK1, MYB41, AT3G01350, AT1G14930, AT5G34852, AT2G14090, KCS21, AT5G28940, AT2G36090, AT5G01020, AT2G04820, CHI, AT5G59790, AT3G17270, AT5G28450, FBS3, GLL22, ATCRT1, GUT15, HAK5,
CLUB, AT1G66720, AT3G11120, AT1G21660, AT2G16980, AT2G30700, LCR15, QSOX2, ABCI20, AT1G72950, AT3G50505, AT2G32280, ZPR1, AT5G62150, AT2G25480, AT4G16140, AT3G63233, AT3G32240, SPS2F, AT5G08390, AT1G20500, NAC020, AT1G27040, AT5G37970, CKX7,
PRL, AT5G57070, AT1G61650, AT2G04045, AT2G19410, AT1G06149, AT5G42830, PUR5, AT5G42570, AT3G48185, AT1G16670, AT3G27410, AT3G43573, AT5G60190, AT5G25475, AT5G33399, AT4G39870, AT3G51140, AT1G49800, AT1G06720, AT2G15720, AT2G23020, IDD4, AT4G03827, AT1G29950,
AT2G41890, AT1G09410, AT3G05540, YAB3, AT4G02610, AT4G27510, CAX4, AT1G63920, STY17, SCRL9, GPDHp, AT3G17830, AGL82, AT1G52140, AT3G07250, AT1G62290, AT1G29100, AT5G12890, AT5G10730, AT3G01961, GPT1, AT5G27880, PGIP1, AT1G55152, BRXL4,
AT2G06390, AT2G24530, AT1G72600, AT2G20597, MIR396b, GNA1, AT3G06090, AT4G12050, MLO9, AT4G12100, AT4G32470, MYBC1, BBX14, NRPD2A, AT2G27375, RGP2, AT1G07280, AT3G15970, AT3G27870, PAKRP1, HB4, AT1G03580, AT1G34042, AT2G38370, BBX26,
LGT8, AT5G37445, ARF9, AT4G17150, AT4G34588, SIP1, AT1G29850, ABCI11, AT1G32650, NTMC2T6.1, AT4G38790, STP1, AT2G23680, AT1G34470, AT5G47050, AT3G30510, AT3G63240, AT5G52270, AT5G24390, AT1G66480, AT2G45360, AT3G23190, AT2G43550, AT4G08310, AT5G06480,
AGL28, CLE40, RWA1, BLH11, PHT4;3, AT5G25360, AT5G42203, APT4, SOL1, AT1G49420, PEPR2, AT1G59722, AT3G23910, DUF8, AT1G75600, AT5G49665, KUOX1, ABCB28, AT4G33400, AT3G13250, AT5G23910, AT5G36015, AT1G24210, ATG18G, CYP90D1,
AT5G31302, AT2G37650, AT1G47740, AT1G45180, PUM17, AT2G46455, AT1G65020, GPK1, SPDS2, AT3G47965, UBP21, AT1G18610, AT5G42190, RAX2, AT4G06750, BHLH92, AT4G14820, AT5G33624, SULTR4;1, AT3G31367, DMS11, mtHsc70-1, AT5G40910, AT3G30813, CVP2,
PLAT3, OSB3, CYP79A2, AT2G40990, AT5G38000, AT1G27150, CEL3, AT2G41710, CCA1, TPR1, AT3G44235, AT4G08072, WRKY47, CYP705A5, AT4G34560, UGT85A2, AT1G36490, AT3G20930, AT5G45520, THI1, AT5G20225, POK2, ZIP5, AT1G25422, FAF1,
AT5G46610, AT2G42640, AT1G35535, MTM2, AT5G04210, AT5G14120, AT2G02410, AT3G20260, AT1G42470, CDPMEK, AT1G57780, AT4G17800, AT3G20705, AT5G61997, AT4G16650, UGT76E1, AT4G04410, AT1G11120, CHR38, QRT3, CPK21, GLR3.6, LCR85, AT1G10120, WUS,
AT3G17750, AT1G68040, AT1G26930, AT4G21920, AT3G43571, SYCO ARATH, NAC100, AT5G36290, HCHIB, AT5G66720, AT1G72190, UBP20, AT5G19700, PHYA, AT4G28940, AT3G56210, AT5G40800, AT5G03990, AT2G35859, UBP1, AT1G30740, PDF1.5, CCR2, AT5G35603, AT1G77160,
AT1G20380, AT3G63460, AT5G37940, GSTU3, AT5G53570, SWEET13, MIR865, AT1G34320, AT5G40020, CYCD6;1, AT3G31440, AT2G44850, CYP71B7, VAP27-1, AT3G42712, AT2G02620, AT3G58420, AT1G61170, AT2G38800, AT3G22723, AT3G25610, ARFA1B, SVL1, AT5G07980, AT5G44090,
UXS3, AT5G11475, AT4G20450, AT5G43680, AT5G21535, AIP2, AT4G08967, AT3G21570, AT5G17730, AT2G41480, HHP2, AT2G04470, AT2G30830, AT3G01710, AT3G50665, AT1G72416, MEE62, AT2G30120, AT5G53486, CBF2, PI4K GAMMA 4, AT2G13150, RPN8A, AT4G05080, AT4G28100,
AT3G22275, AT1G58007, ROC1, AT5G55508, AT1G50450, AT2G46560, AT5G56160, ARR7, AT1G43000, PGP1, AT3G20650, CKX6, ARF2, AT5G09450, AT4G23440, AT5G52680, AT4G26280, AT3G55390, AT2G07210, AT2G33490, ASE1, AT3G22421, MBD1, ARF19, AT5G16010,
RR2, AGL56, AT3G44050, AT5G02920, AT3G42110, DL3, RFC1, LYK4, AT3G56870, AT3G50695, AT4G16451, FBA2, AT3G62260, AT5G14210, NIP6;1, AT5G43660, AT1G68250, AT3G23970, AT2G25220, AT3G45285, AT5G08670, AT1G70518, AT1G25230, MLO4, LAC8,
SRF5, LECRKA4.2, AT3G17580, AT2G32580, AT1G50325, RXF12, AT5G24080, AT1G07520, AT5G47490, AT5G50780, UCH3, AT5G35610, MAKR2, AT3G07090, AT5G38300, AT1G54220, AT4G02010, AT1G20470, AT4G35070, AT3G50123, AT3G30391, CYP81D11, AT1G03920, AT2G16940, AT3G07270,
AT5G09800, ABCG6, AT2G28660, CYCD4;1, AT1G80745, AGL46, GAUT7, AT4G02950, emb2746, AT2G44304, MMZ3, YUC8, scpl35, AT5G01480, UMAMIT23, NAC069, HSFB3, AT1G13550, AT1G32160, MIR405b, AT1G79030, AT3G10790, AT3G09440, AT4G16680, AT1G51355,
AT4G09644, AT2G12770, AT3G21295, G6PD1, MT2A, AT5G17900, HIR2, CID3, AT5G19440, ATCHX1, AT1G63290, SETH3, AT5G62865, AT5G37476, AT1G51130, AT5G29635, AT3G12345, ECT11, ATRZ-1A, AT3G21215, ZR3, AT1G61860, AT2G16580, AT2G31440, AT1G02260,
MRE11, AT1G65710, AT5G18320, AT4G13650, XTH7, AT3G33163, PHE1, AT4G18250, AT1G29310, CCD8, AT1G10385, LOG4, AT3G52800, AT2G15025, AT1G48080, BAS, AT2G23100, AT4G17270, IPT1, ACO3, AT5G42677, BGLU16, AT3G50755, AT5G02760, AT1G36095,
AT4G23730, AT1G61550, AT3G59580, AT4G28670, AT5G43415, AT3G15090, AT5G43755, SSR16, GAE1, AT1G14820, SNF7.2, NIK3, AT4G04260, AT4G26940, GASA4, FIP37, AT3G12840, AT5G57060, FAC1, AT5G60142, AT3G43521, LHCB4.2, AT5G43210, AT5G45570, AT3G14360,
CASP5, AT2G02110, AT5G19485, AT1G27170, AT5G15190, AT1G58037, AT3G56830, AT5G59020, NAC004, PYL12, EIF4B1, PAH1, AT5G38920, AT5G44572, AT5G64342, AT3G17350, AT3G50790, ARA4, AT5G05820, PDF1.2b, UTR1, AT1G13750, AT1G67340, AT3G19470, AT3G27330,
DIN2, AT4G37660, AT5G16500, AT4G16050, AT2G01023, AT2G36402, AT1G36960, AT2G38840, DOR, AT2G36835, AT1G67160, AT3G56580, AT5G38940, TBL14, AT4G01990, AT1G10747, AT5G24316, AT4G11990, ICK1, AT4G08645, AT3G54410, AT1G30430, CIPK22, PSL4, AT1G70581,
AT4G39160, SCI1, TUA1, CBL2, AT4G27590, AT3G42054, AT2G02370, AT1G10652, AVP1, AT2G20320, AT2G05914, AT3G45400, AT2G26110, NF-YC11, AT5G56200, AT5G49470, AT1G77145, AT2G05910, BETA-VPE, AT5G58880, AT3G13820, EXPA4, AT5G22730, AT1G70740, PA2,
AT5G52530, MAP65-1, CKX1, AT1G14518, WRKY66, AGD2, AT3G53320, AT4G09500, AT2G24240, AT3G28820, AT1G02550, AT5G45428, LCR42, AT3G04040, AT1G34680, AT5G22850, AT1G02391, AT1G04840, MYC4, AT4G26540, MIOX5, BIK1, ACD1, AT4G20190, VPS34,
AT2G18570, AFO, GYRB1, AT2G02680, AT3G54130, CALS1, AT3G63450, AT4G07693, CPK29, AT5G28760, MIR830, AT5G49370, ESP, AT1G51645, AT1G12670, LBD15, HA5, ATOZI1, CLE43, AT4G03140, PNG1, AT4G07825, FAP1, AT2G26440, AT1G50470,
AT2G35920, AT3G28540, AT5G45020, AT2G25800, AT1G05070, AT1G09932, AT1G75580, ATECP31, GLYI7, AT3G12910, SFR2, AT3G50850, AT1G53560, SHV3, AT1G35146, AT5G65000, AT3G57800, ANNAT2, GPP1, AT5G16286, CLT1, AT1G08530, AT5G08440, TLP11, AT3G15800,
AT1G16825, AT1G64730, SK13, AT2G16560, AT3G18779, AT5G01542, MIR866, AGK2, IQD25, DEG8, AT3G15980, TIM50, AT1G11380, RGXT1, AT5G24915, LHT7, RR5, CMPG1, AT3G22104, AT5G56790, AT4G10630, AT5G09445, HSP1, Pnsl5, DSI-1VOC,
AT4G02480, XTH30, AT3G10130, AT4G26790, AT5G28469, RGA1, CRF3, AT1G23620, AT1G07190, D6PK, AT5G24735, ATPXG2, AT1G67785, RHA1A, AT4G05160, AT2G13420, AT3G29255, AT2G30450, RPB5E, TEL2, AT1G20390, GGT1, FRK1, AT2G04210, AT5G50915,
NodGS, AT3G29034, AT1G09400, CSDP1, MYB31, AT2G31902, MIR395b, CLE2, FCA, FUT13, BEL1, ABF3, AT1G78280, ISA3, AT3G27050, PLC1, VPS35C, XIP1, AT1G47360, AT3G57200, WRKY28, AT5G56920, HSP17.6II, PAP20, AT4G29000,
TRM7, MC8, AT1G24320, AT1G76610, BI1, AT5G06940, AT4G12090, AT2G35250, AT1G21520, AT2G32550, AT1G49370, IAA18, AT5G04885, AT2G35155, AT5G23920, AT3G19810, AT5G50340, AT3G15260, AT2G40116, AT5G13200, AT2G24280, AT3G43990, LSM3A, MYB95, AT1G36620,
AT1G52315, XBCP3, AT2G46308, AT1G26450, CAX1, AT1G74730, LARP6a, AT1G30780, ARI6, AT3G22550, AT2G44040, AT2G13363, AT3G15534, AT3G18050, MYB80, BGLU42, AT5G52390, AT1G43040, AT5G50012, AT5G44582, AT5G24600, AT4G30170, AT2G10940, AT3G29431, AT1G62301,
PKS1, AT2G31990, MGT6, AT3G30170, AT2G12325, ATX1, AT3G54760, PPC4, AT1G37050, AT3G27027, NUB1, AT3G43833, AT3G19055, AT3G29180, bZIP70, PLA2-DELTA, PEP, AT4G34500, AT1G55360, AT4G28005, ITN1, XBAT34, emb1997, AT4G01490, AT3G46270,
mMDH2, AT1G67790, AT3G42570, AT5G43790, APC10, AT1G53640, NIK2, AT3G06035, AT1G77700, AT5G63180, UBC35, AT3G29300, AT5G28052, TPPE, THO5, AT4G20800, AT3G44780, AT5G15120, MYB96, HXK2, AT5G47610, DIM1B, MAP3KA, ACA1, AT5G32975,
PFI, AT5G35180, AT3G59350, BIP2, AT1G80030, SADHU5-2, EMB1444, AT1G23270, AT3G02080, PP2AA3, HAM4, AT1G43030, AT5G05240, AT5G40130, TOPP4, AT3G32035, AT1G75710, WIP5, Nek7, HHP1, TKI1, AT2G36520, CLE14, AT5G19090, AT4G22980,
AT2G41945, AT5G61330, AT3G18020, AT5G63990, AT3G06435, AT4G40050, XYP2, AT4G10507, AT2G35733, AT5G39785, AT2G29590, AT5G01881, AGP5, AT1G01450, AT4G07940, AT5G49920, AT5G11870, AT4G12280, ARA12, KRP2, AT2G26730, AT3G30819, AT1G62085, AT1G33080, AT4G38350,
AT5G28865, NAP1;1, CYCP4;1, AT5G35425, ICE1, NAC005, PUM8, RP1, AT2G14830, sks12, BARS1, AT3G47510, AT2G37070, AtMYB103, GLC, AT1G68230, AT1G61260, AT1G53163, AT2G18490, AT5G13250, AT1G56660, AT2G19220, AT3G27886, SKU5, ANT,
AT2G16290, AT1G01130, PAP3, AT3G54570, AT2G27240, AT2G06235, AT5G23380, AT5G50010, HDG12, AT1G06475, MES16, SCL14, AT3G60680, IDL3, AT4G29680, CYP5, AT5G54700, OLI2, WAK1, AT5G01890, ADS1, AT5G03310, ANNAT4, AT2G37930, RAD5,
CYP71A13, AT1G77660, WNK9, AT2G31620, AT3G49142, NCLPP7, AT3G10350, AT2G37370, AIRP1, AT4G19740, AT2G03740, BASL, AT2G01755, AT1G55830, LAX3, AT3G56770, AT5G26740, HAF01, MYB104, AAE18, AT1G28135, AT3G06125, AT2G19582, RTFL6, CRF2,
RBL6, SKS2, AT2G23890, AT1G27190, AT3G24190, AT5G26190, AT5G35860, AT1G45010, ABCB19, AT1G11270, AT1G02660, AT5G10278, ACR10, AT4G37095, AT5G07790, AT4G35110, AT4G26710, AT3G20541, AT5G41400, AT2G07580, CYP86A1, AT4G18280, DCP1, PC1, ASA1,
MUR4, AT5G48385, UBC20, AT4G16670, AT4G19130, AT4G16660, AT3G59440, RIP2, MYB4, AT3G14120, AT3G20030, AT1G18550, AT3G59068, AT3G02640, AT2G07420, AT2G14990, AT3G43850, TSF, AT3G42320, ARC5, AT2G34080, MBF1C, MAPKKK6, AT5G10020, AT2G15100,
AT5G37520, TIC, AT5G13100, AT4G18840, AT5G02930, RBL14, AT5G58110, UVR8, HA1, AT1G49470, AT5G35375, AT5G27885, AT4G05490, AT1G70505, AT4G27090, AT5G45720, AT1G19490, AGD6, MYB90, AT3G62490, EMB1030, AT3G04250, ZCF125, AT5G18980, AT2G17305,
SQS1, AT5G03230, AT3G01490, SYP73, AT2G33793, AT2G37478, CYP71A25, AT5G07620, DJ1F, AT4G16008, AT3G14820, CYS1, AT5G25625, PBL1, AT4G13160, AT5G43800, AT5G22550, TLP1, OWL1, SKIP5, Hop1, BLH1, SIB1, AT2G05950, AT2G21130,
ARR9, ASG5, AT4G08145, AT1G36020, AT1G24480, AT4G21660, AT1G07200, NCED6, SWEET4, AT3G62900, TBL28, AT3G28705, AT5G26300, AT1G02228, AT5G13590, AT1G75530, AT5G55650, AT5G57580, AT1G78200, AAPT2, AT5G26100, TOPP5, FPA, ABCG38, AT5G27800,
iqd9, AT1G77670, LCR43, AT2G02690, ZF14, AT3G50376, AT3G43420, AT2G27650, HA6, P4H2, AT1G70750, AGO5, UBP16, ASG4, AT3G30120, AT1G27200, AT4G34180, OEP7, UBP26, PSAO, ASL5, DHDPS1, IDL1, AT1G35950, RTFL2,
AT2G20350, AT4G39420, FAH2, AT5G21105, AT4G29790, EXP3, AT3G29153, HB16, CYCA2;4, AT3G48020, AT1G15330, AT5G48465, AT1G76070, AT4G36850, AT4G28690, HIS4, AT1G54840, MSS1, AT4G08630, AT1G01240, UAP56a, AT1G61980, AT1G30016, AT2G39500, AT2G16960,
LPAT5, ABCF2, AT4G14730, AT1G78230, AT5G42500, AT1G76892, AT5G01350, AT1G71240, ABCG3, AT3G43826, BGLU46, CLPR1, AIL7, EXPA19, UMAMIT10, AT3G30370, NRB4, AT4G14650, AT4G03816, AT5G37540, AT3G05900, SYTD, GATA11, AT5G63480, AT4G32530,
AT2G34670, DI21, AT1G44414, AT2G27228, AT5G11140, AT2G06410, AT4G23390, COL2, AT5G04750, AT1G62045, ASY3, GolS4, AT4G20310, LCR13, AT1G29715, UBP12, AT4G30150, ERF-1, EIF4A1, NAC052, AT3G57990, AT1G24010, DAG1, AT1G74840, UMAMIT35,
IAA33, AT1G18740, AT5G27930, AT5G04910, AT2G43240, AT3G54740, AT5G19970, ABIL2, AT4G32290, AT3G50560, AT3G61390, AT4G03565, DAG2, AT5G08180, AT4G11290, OXS3, AT5G02435, AT4G24320, ARP1, SHN1, AT3G20270, CIPK15, AGL36, AT5G12310, AT2G24420,
AT3G62870, AT4G03916, AT5G24880, AT1G43680, AT3G48510, DEL2, ABCC12, AGL20, AT1G06020, AT3G46110, AT1G11620, AT2G31005, AT2G39020, ENDO4, AT1G22330, AT2G01900, COX15, AT5G55380, AT3G02480, AT4G14301, AT3G18640, AT3G51190, AT2G16080, UBC9, AT2G05350,
AT5G36903, LTP12, AT1G63410, AT3G60080, PTF1, AT1G43910, AT3G30830, AT3G51632, AT5G54090, ERD10, MEE53, STP6, AT2G34110, SLP3, AT5G28300, EPR1, RFR1, AT4G14780, AT1G27250, AT1G57670, AT5G64780, U49.1, RSL2, AT2G15740, AT5G63040,
AT5G52070, AT1G22230, AT1G76550, IQD28, AT1G43502, ADS2, NUDT17, AT5G55580, AT1G20910, AT5G64430, AT1G27620, BCCP2, AT3G27327, HUA1, LSH5, At17.1, GAE6, AT3G62790, AT3G26880, AT2G19290, CYP724A1, LSH3, AT5G42645, AT3G27250, AT3G05170,
AT5G37790, AT3G05260, ATSK12, AT4G25330, AT5G28886, AT5G35602, AT1G46552, ARA6, BGAL17, AT1G55207, AT5G50130, AT2G16750, ddf2, AT3G16330, AT4G29550, PSK6, RIC4, BEE2, AT4G26483, AT5G14700, AT4G35610, J20, AT1G30350, AT1G59535, ANT1,
AT4G14695, SNF4, U3D, NRT1:2, AT1G46048, AT1G80510, AT3G60510, AT3G28010, NGA1, AT2G10420, ATARD2, WAVH1, AT4G04100, AT3G57930, AT2G35730, TLP8, AT3G05770, AT4G10030, AT4G16444, LBD18, AT3G06590, CDS4, KELP, AT1G75717, AT5G51150,
AT3G52520, AT5G57340, RCK, AT5G57100, AT1G01390, AGL8, AT3G18777, AT2G26600, PSY1R, AT2G28510, ACT11, AT5G57391, AT4G21020, AT4G02200, AT1G01073, AT2G03700, PARG2, UMAMIT25, AT3G44755, AT3G60580, AT4G25210, AT3G07890, TBL33, AT1G09390, AT4G16850,
AT3G52870, AT3G21330, AT1G48598, AT4G06641, EGL3, AT5G21110, AT4G18850, ARR15, AT1G63060, MPK10, AT3G61660, XRCC2, AT1G72820, AT5G49800, AT5G09540, IAR4, AT5G16430, AT1G72175, AT1G53380, AT5G16030, AT3G08620, AT1G77992, TBL3, MAPKKK19, SRS5,
AT1G23450, TRM31, AT5G60945, AT1G14630, LTI78, EDR1, AT2G33720, AT1G10865, AT1G26860, AT3G09470, PUM19, AT4G14450, BSL2, AT2G27310, JRG21, AT1G29000, AT2G37670, CIPK12, AT2G23520, EMB3011, RLP21, RABG3B, AT1G02074, AT5G58390, AT1G22170,
MIR166d, AT1G10455, AT3G33130, AT5G01390, AT1G80690, AT4G32790, AT5G51560, ALDH7B4, HUB1, AT4G07031, AT5G60820, VPS24.2, MEE59, CYP94D2, GAI, AT5G45210, AT2G23370, AT2G02490, AT2G22690, RBP45B, AT3G06778, PMT5, AT5G28010, UGD3, AT1G76140,
CNGC5, BOB1, ADF4, DFC, BFT, AT4G11200, AT1G06070, AT1G42700, RPT2, PYL6, PYL7, TRP1, AT4G12140, AT5G53540, ABCG26, AT2G11778, AT1G57700, YUC5, AT3G51470, PROPEP2, AT5G46710, EXPA1, AT1G01730, PHOS32, AT1G54860,
AT5G52580, AT2G44800, AT1G65780, ZFP4, HCF208, ATG12A, AT3G11380, AT4G18670, CBR, AT1G68700, AT3G25840, TED4, DAR3, ZIFL1, AT2G18590, AT1G70780, AT2G25460, AT3G60960, AT1G11160, GATA9, AT5G42965, AT3G25090, AT1G51530, AT1G49000, AT3G54804,
LCR29, AT2G19385, GUS2, AT4G00960, KEA4, EIL3, AT5G56120, AT3G20280, mSFC1, AT3G03730, AT2G06420, ATS3, RAP2.10, AT5G28525, GalAK, RDM1, AT1G26200, AT1G27240, UGT85A5, AT5G47435, AT5G17650, AT5G46980, DOGT1, AT4G22810, AT5G47690,
AT1G28390, AT3G48940, GAS41, AT3G07300, AT1G26970, AT1G45030, AT5G56544, AT3G58590, EMB2816, AT1G67310, SNAP29, VFB1, AT2G42190, CYP71B27, AT3G16840, AT3G27540, ABCC1, AT1G55265, RCAR3, AT5G01700, AT5G10040, AT4G33080, AT4G19060, AT2G15440, AT1G09200,
AT5G06260, AT1G32190, AT5G62580, AT5G07400, CSLB03, AT3G62190, AT1G45120, AT5G63340, AT1G30820, AT1G07650, CHR4, AT3G10320, AT3G47490, AT3G15300, AT3G62970, APT1, AT4G14990, MAC5C, AT4G08860, TRM28, AT1G02540, ATS2, JR1, AT3G14190, CWINV2,
AT2G24735, AARE, AT1G27900, AT1G10770, BTI2, PSAD-1, AT1G70080, HAT22, AT4G16770, AT2G23755, SRF3, BBX18, AT3G15518, PUM5, CLE25, AT4G30970, AT1G32890, M17, SIP3, AT4G31930, AT4G27220, KNAT4, ZIF1, AT1G04684, AT3G01325,
CER3, AT4G23370, AT4G01130, OCT4, HAC5, AT5G38870, AT1G21738, AT2G28625, IAA9, AT1G50390, AT5G41310, AT1G33470, AT3G23420, AT3G49115, AT5G01990, CUL2, CES101, AT3G43220, AT4G04600, HSP17.4, AT1G71760, AT5G41620, AT3G45750, AT5G01940, AT5G51790,
AT5G31804, AT2G12510, GLN1.3, AT5G32410, AT5G58412, AT3G53611, AT4G28775, WIP4, AT5G40310, MKS1, KCS8, CYP72A8, AT4G01600, AT1G21920, ABCG18, AT3G14870, AT3G30705, NAP12, AT3G03150, AT4G15420, NP3, AT2G41745, AT3G13700, ATHXK4, HB22,
AT4G31360, AT5G61990, KT1, AT1G31940, AT4G17760, AT4G19180, AT3G60920, AT5G53720, AT2G14690, GILT, GOS11, LAS, MEF14, DAR4, AT1G08035, RPT5B, AT5G40640, CIPK1, AT3G24530, EHD1, PRA1.B2, AT1G09010, AT3G03773, AT2G14980, ORP2A,
AT3G57010, AT5G20780, GulLO2, AT2G46380, AT2G42170, AT2G03931, AT5G32605, SERAT2;1, AT1G16040, AT4G02120, AT1G20870, AT2G07170, SIP2;1, PRP40B, TIFY8, BEE3, AT2G32520, WIP1, AT5G28260, AT4G37550, AT4G13505, MAKR3, AT1G52490, AT4G06612, AT3G16180,
AT2G14420, AT5G35475, AT1G07100, AT4G37250, AT4G06474, AT2G05803, AT4G06537, AT1G61910, AT2G16300, AT1G50950, AT2G38590, STH, AT5G21222, AT1G51805, AT5G45640, DRT101, AT1G53635, AT5G19960, BLH2, CRR41, WRKY17, BOP2, AT1G27570, AT4G13266, AT3G41761,
UCC2, AT2G22600, AT5G48560, AT1G60610, SEP4, AT1G75800, AT5G16230, AT1G35920, AT3G60245, PAS2, AT3G30230, AT1G74300, AT4G31030, AT5G37440, AT2G41170, SCL30, AT3G31910, PHO1;H1, NAT7, AT3G48030, AT2G38646, PAP10, AT4G07786, AT2G24440, BGLU31,
AT2G22760, UGT73B2, AT5G65740, AT3G11405, AT5G28465, AT1G68220, AT3G06019, AT2G44830, AT1G16770, AT1G63295, HIPP20, UMAMIT21, ARA-2, AT1G80620, AT4G21260, MIR164c, AT1G10090, AT3G59450, AT1G14180, AT4G08650, AT1G52696, AT1G16000, TPPJ, AT2G26790, AT1G25370,
AT1G26550, GLR2.2, AT1G72840, ARLA1C, AT5G24810, MRL1, AT4G34540, AT5G02385, AT3G49307, TCP10, AT4G14620, AT2G44600, PYR1, NF-YA6, AT1G28305, SDG11, AT5G16700, AT2G25730, HOL1, MLO6, AT2G41670, AT3G03855, PUP6, OPR3, AT4G08990,
AT1G80360, PUCHI, AT3G43890, MYB53, AT1G79740, AT2G43140, AT1G21810, HTR11, CLPP3, AT5G60460, HAP8, AT1G67150, NTRA, MPK6, AT1G53180, CYP86A2, GH9C3, HA9, AT2G40765, WAKL1, AT4G08033, AT5G63550, AT2G16019, HMG, AT5G63270,
AT3G12950, PCR2, AT5G58920, ATCSA-1, AT2G06810, AT2G48160, AT2G17115, AT5G01210, AT5G50070, AT2G15170, AT5G45500, AT3G50200, EMB2369, MHK, LRB1, FT, AT3G28958, DCL3, AT5G01140, ICME-LIKE2, PLDP1, AT3G58860, AT3G17261, AT1G69760, HAE,
AT2G38950, SRFR1, CLE4, AT3G02770, AT4G23120, UGT76C2, AT3G42850, TOP3A, AT5G24130, AT1G26730, TOM3, AT1G77460, AT1G18460, AT4G18940, AT1G30282, AT4G21705, AT1G32220, GC6, AGL18, AT3G19085, AT1G22767, AT4G08570, AT4G32272, MOB1-like, AT3G12210,
AT1G18265, AT5G25170, AT4G13455, emb1688, PP2-A14, AT1G68400, FUT2, TRZ4, AT1G02150, AT2G12910, AT1G45165, AT5G50290, CYL1, PLDDELTA, SAP, AT3G32040, AT4G10895, AT2G24755, AT4G12830, AT5G60630, AT1G73020, AT1G28070, FIM1, AT3G25130, AT3G12915,
ELC-Like, RKF1, AT4G21437, AT3G32047, FBH3, ABCC2, MLO10, NAC099, MAPR3, RUL1, AT4G25980, AT3G54550, GAUT13, AT2G40420, PLDGAMMA1, AT5G65920, AT1G25240, AT3G24465, AT5G62750, AT1G20720, AT2G16890, AT5G46770, SMO1-2, AT1G28580, AT3G52480,
TOM22-I, G6PD4, MLO12, AT3G28715, DAR2, LAC5, AT1G26540, CPSF73-II, SETH6, SERK2, AT2G34240, AT2G19310, DGK3, AT2G04305, MAPKKK17, AT5G33075, MES12, TAFII15, AT2G25950, AT1G63470, LCR2, U1A, AT1G44608, SEC5B, AT3G59415,
AT2G14510, PRXR1, AT3G20640, LOG3, AT3G21650, AT5G39471, GA20OX3, AT3G12981, CPK24, AT2G03370, AT1G07850, Phox3, AT1G21800, PI4K GAMMA 7, AT4G29050, AT1G23100, ACA4, AT1G78110, AT4G16830, RLP18, AT1G54430, AT1G51830, AT3G04000, AT2G32415, FMA
